GO term: epoxide hydrolase activity
Species: Candida albicans SC5314
Database: Gene Ontology annotations
Description: Catalysis of the reaction: an epoxide + H2O = an ethanediol.
Identifier: GO:0004301
Parent terms: is a ether hydrolase activity
Aspect: molecular function
Evidence codes: IBA biological aspect of ancestor

Genes annotated directly (1):
- LKH1 (bifunctional aminopeptidase/epoxide hydrolase): enables, IBA
